Organism: Homo sapiens
Source: ChEA3 tissue library, heart
Content: genes co-expressed with the factor in samples of this tissue

Co-expressed genes (300):
GLRA3, VSTM2A, ST13P5, PRR13P5, PLA2G7, OR2A14, RP11-12A20.7, RP5-966M1.4, RP11-745A24.2, ART4, ST13P6, RPSAP21, RP11-83J16.3, SSX5, GDF7, RP11-322E11.6, L3MBTL3, RPL23AP35, ZNF286B, AKR1C4, ASS1P10, AMY1A, RPL7P15, THSD7A, GOLGA8H,
RPSAP6, SMAD1, ACTG1P3, AC007238.1, KDM4E, RP11-12M9.3, CDYL2, RP11-24H1.1, LRRC8B, RP11-264F23.1, TNFRSF10A, RP11-119H12.1, RNF32, HNRNPA1P68, RP11-529H20.3, PABPC1L2A, EIF4BP3, RP11-294C11.1, RPL7P52, RP11-447H19.1, DNAAF1, PRR13P2, RPL23AP95, CYP4A22, MT1CP,
ST13P10, AC005480.1, NPM1P29, RP11-364L4.1, TRPM1, OR5AH1P, RP5-1099D15.1, TM4SF18, ABC14-864958H18.2, RPS10P5, CTC-527H23.1, CTD-2568A17.1, TP53TG3B, CTC-250P20.2, ACTG1P10, ASRGL1, PRPF18, GS1-124K5.8, EIF4BP6, PMCHL1, RP11-275F13.3, RP11-144C15.1, RBMY2BP, CCND2P1, STPG2,
RPL37AP8, ZNF101P2, FAR2, RP11-192N10.2, SLC6A17, PRR13P1, ADAM6, RP11-214K3.25, HNRNPA1P16, AC005255.5, CYP4F11, RP11-265D19.6, PNOC, C5orf67, HSPE1P10, CTTNBP2NL, AL450992.6, RPL13P6, AC156455.2, RPS10P2, IQCK, LDHAL6B, ANKRD20A3P, CDC50CP, ETDB,
CDC42EP3P1, ANXA2R, PYY2, ATP8A2P1, RSPH10B2, OR7E13P, RP1-37E16.12, C16orf82, MCFD2P1, KRT18P7, VENTXP6, RP11-704M14.2, OR4N4, RNF126P1, ST13P4, FERD3L, ENPP7P7, RSPH10B, FOXD2, RP11-618P13.1, RP11-425L10.1, BEND3P2, CLEC12B, RP11-113K21.3, BPIFB1,
AMY1B, CYP2C9, FDPSP7, RPL7P32, FREM3, SMG1P6, RP5-1061H20.3, CICP4, SHISAL2A, AC007040.11, ZNF876P, RP11-132M7.2, LINC00431, RPL23AP65, CTB-134H23.2, SPINK13, RP11-234A1.1, ATP6V0D2, RPL23AP21, WDR89, RP11-549A6.1, RP11-434D12.1, CIBAR1P1, HNRNPA1P50, RP11-413E6.11,
NPM1P26, CLCP1, RP11-58C22.1, SEPTIN7P6, BMS1, CASP1P2, ST13P20, GJB5, AC083873.4, CSNK1G1, RP11-313M3.1, TPTE2P2, RP11-763B22.7, RP11-613H2.1, ARSLP1, RP11-1281K21.1, HNRNPA1P10, HMGN2P38, OR6M2P, DHH, CTC-312O10.2, RP11-515E23.1, TMC7, NOL10, KRT89P,
RNF2P1, TSNAX-DISC1, ALPP, MT1HL1, ADAM20, RP11-368J21.3, ANKRD30BP2, LRRD1, DNAAF4, FAM25EP, NUTF2P3, OR7E2P, AKAP17BP, BTNL10P, UGT2B15, HMGB3P20, NBPF4, CFAP92, RP11-402P6.13, FAM238B, HSPD1P6, SLC12A5, RP1-172N19.1, IGHJ4, RP11-342A23.1,
MBL3P, RP11-340E6.1, TRPV5, TSSK2, NKX6-2, ST13P15, GPAA1P1, GTF2IP7, RPL23AP18, OR6F1, GJC3, CTD-2134P3.2, SYT16, RP3-370M22.8, EXO5, RP11-100G15.10, BMS1P17, AC018755.18, SLC16A6, ARHGEF38, RP11-671E7.1, SPAAR, HNRNPCP3, TACSTD2, HSD3BP5,
RP11-686G8.1, H2AZP1, RP11-1280N14.3, MACC1, GHRHR, GRM3, RP11-407P15.1, ANTXRLP1, ATP6AP1L, ANKRD30A, RP11-741G21.1, HMGN2P36, XX-CR54.1, HMGN2P46, RPL23AP74, CTD-2575K13.6, AC092798.2, UBE2Q2P11, AC025263.3, OR10Y1P, SCN1A, FAM228A, NEDD8-MDP1, RP11-19G24.1, GLUD2,
CHRNA5, AC027682.1, OR7E126P, RP11-466P24.5, HMGN2P35, ANKRD20A11P, EEF1DP2, PTMAP4, RP11-119J18.1, R3HDM2P1, HNRNPA1L3, FLVCR2, CXorf49, CXorf49B, RP5-875O13.7, FAM90A26, KCNE5, PIGBOS1, RP3-407E4.4, TLX1, CD99P1, FRG2KP, RP11-98L12.2, SUGT1P1, AC093724.2,
FSIP1, ZNF267, FSTL4, OR52V1P, CATSPERZ, CSNK1A1P3, CTB-161M19.2, WHR1B, CCL3L3, RP13-210D15.9, RP11-385J1.3, HLA-DPB2, STARD6, RPS10P28, IFNAR2, FTH1P16, DCST1, RAB40AL, PCBP2P1, STPG4, EFCAB3, C11orf97, AC007272.3, TSSK1B, RP11-548K12.1

Transcription factor: PAX5 (paired box 5)
